Organism: Arabidopsis thaliana
Source: Gene Ontology annotations
Aspect: molecular function
Evidence codes: IDA direct assay; IMP mutant phenotype

Genes annotated directly (4):
- AT3G58110 (uncharacterized protein): enables, IMP PMID:31706031
- AT5G42950 (GYF domain-containing protein): enables, IMP PMID:28362261
- EIF3E: enables, IDA PMID:18067529
- ILP1: enables, IDA PMID:17012601

Further genes annotated to more specific terms (1):
- SVP (K-box region and MADS-box transcription factor family protein)

GO term: translation repressor activity
Antagonizes ribosome-mediated translation of mRNA into a polypeptide.
Identifier: GO:0030371
Parent terms: is a translation regulator activity
Child terms with annotated genes: mRNA regulatory element binding translation repressor activity (1)
